Vascular Hemostatic Disorders
Homo sapiens, DisGeNET, all sources

UMLS: C0600502
Class: Disease or Syndrome

Score below 0.1, mostly text-mined (7):
F3, ABO, KLK3, IGF1, JAK2, SERPINE1, VWF
